microRNA set: CLNS1A
Species: Homo sapiens
Database: miEAA, NPInter mature

microRNAs (35):
- hsa-miR-10a-3p
- hsa-miR-10b-3p
- hsa-miR-1251-5p
- hsa-miR-148a-3p
- hsa-miR-155-3p
- hsa-miR-181b-3p
- hsa-miR-19a-3p
- hsa-miR-19b-1-5p
- hsa-miR-19b-2-5p
- hsa-miR-2052
- hsa-miR-208a-3p
- hsa-miR-208b-3p
- hsa-miR-2117
- hsa-miR-25-3p
- hsa-miR-3133
- hsa-miR-3147
- hsa-miR-3148
- hsa-miR-3190-5p
- hsa-miR-339-5p
- hsa-miR-367-3p
- hsa-miR-4262
- hsa-miR-432-3p
- hsa-miR-499a-3p
- hsa-miR-508-3p
- hsa-miR-513c-5p
- hsa-miR-514b-3p
- hsa-miR-520a-3p
- hsa-miR-525-3p
- hsa-miR-542-3p
- hsa-miR-548u
- hsa-miR-582-3p
- hsa-miR-593-3p
- hsa-miR-759
- hsa-miR-92a-1-5p
- hsa-miR-92b-3p
